Organism: Canis lupus familiaris
Source: Gene Ontology annotations
Aspect: biological process
Evidence codes: IBA biological aspect of ancestor; IEA electronic annotation; ISS sequence or structural similarity

Genes annotated directly (7):
- CDCA2: involved in, IBA
- HORMAD1 (HORMA domain containing 1): involved in, IEA; ISS
- HORMAD2 (HORMA domain containing 2): involved in, IEA; ISS
- MKI67 (marker of proliferation Ki-67): involved in, IBA
- PLD6 (phospholipase D family member 6): involved in, IBA; IEA; ISS
- RAD51 (RAD51 recombinase): involved in, ISS
- STRA8 (stimulated by retinoic acid 8): involved in, IEA; IBA

Genes annotated directly: involved in, IEA (12):
AURKA, BOLL, C14orf39, FKBP6, MEIOC, MEIOSIN, PMS2, PSMA8, SMC3, STAG3, TEX11, TUBGCP3

Genes annotated directly: involved in, IBA; IEA (7):
LOC102152531, LOC119878901, PKMYT1, TUBGCP2, TUBGCP4, TUBGCP5, TUBGCP6

Further genes annotated to more specific terms (122):
A0A8I3N126, A0A8I3NB52, A0A8I3P6F9, ANKLE1, ASPM, ASZ1, ATM, BAG6, BCL2L11, BRDT, BRIP1, BRME1, C1orf146, CCNB1IP1, CDC20, CENPC, CENPS, CENPX, CHFR, CNTD1, DCAF13, DDB1, DMC1, DNMT3L, EDN1,
EDNRA, EME1, ERCC4, ESPL1, FANCD2, FANCM, FBXO47, FIGNL1, FIRRM, FOXJ2, FOXJ3, GSK3B, HFM1, HSF5, HUS1, IHO1, INCENP, ING2, KASH5, KATNAL2, KCTD19, KNL1, LOC100684931, LOC119863904, LOC119877459,
LSM14B, M1AP, MAEL, MARF1, MEI1, MEI4, MEIKIN, MEIOB, MLH1, MOS, MRE11, MSH4, MSH5, MUS81, NCAPD2, NCAPD3, NCAPH2, NDC80, NPPC, NPR2, NUF2, PSMC3IP, PTEN, PTTG1, RAB24,
RAD1, RAD50, RAD51C, RAD51D, RAD54B, RAD54L, RBM46, RNF212, RNF212B, RPL10L, SGO1, SGO2, SHCBP1L, SLC25A31, SLX4, SNRNP200, SPATA17, SPATA22, SPIRE1, SPIRE2, SPO11, SUN1, SYCE1, SYCE1L, SYCE2,
SYCE3, SYCP1, SYCP2, SYCP2L, TDRD9, TDRKH, TERB1, TERB2, TEX12, TEX14, TEX15, TOP2A, TOP2B, TRIP13, TTK, TUBG1, TUBG2, WASHC5, WEE2, ZCWPW1, ZNF541, ZSWIM7

GO term: meiotic cell cycle
Progression through the phases of the meiotic cell cycle, in which canonically a cell replicates to produce four offspring with half the chromosomal content of the progenitor cell via two nuclear divisions.
Identifier: GO:0051321
Parent terms: is a cell cycle; is a reproductive process; part of sexual reproduction
Child terms with annotated genes: meiotic cell cycle process (129)
